Transcription factor: NANOGP8 (Nanog homeobox retrogene P8)
Species: Homo sapiens
Database: ChEA3 tissue library, fibroblast
Content: genes co-expressed with the factor in samples of this tissue

Co-expressed genes (300):
NANOGP2 C19orf84 RP11-420K14.3 BNIP3P22 JARID2 RP11-277E18.2 PPP1R16B AC018641.7 TET1 RP11-138C24.2 ESRP1 WNK3 HSPD1P21 SEMA6A RP11-78F17.3 L1TD1 TRIM24 PIM2 PROK2 FGF19 CECR2 TUBB2B PRDM14 AIF1 TRIM71
AQP4 FAM169A ZNF525 CALB1 STK26 GPR139 TUNAR VN1R51P LIN28A LIN28B GABRP SALL4 CRIPTO RESF1 GLS2 TC2N CRIP3 MRPL50P1 NODAL TBX22 BEND4 CCDC88C PLAAT5 IQGAP2 TRDN
PRKCQ NLRP7 CORO2A KDM1A MAGEB17 GXYLT1P3 TMEM125 F11R C13orf42 TTC9 NKX1-2 KLKB1 BNIP3P9 PPP1R3B AP1M2 NMRK2 USP28 KDM6A N4BP3 MDN1 RP11-255H23.2 RP11-510M2.4 ADD2 CUX2 PROKR1
JMJD1C USP9X HOOK1 DPPA2 SINHCAF GABRB3 NLN NR6A1 USP44 STRBP FHIP1A GRID2 MAL2 GCNT2 RP5-862P8.2 KDF1 PLP1 PALD1 IGF2BP1 PRKX SALL2 NASP RCC2 PAK1 SLC25A3P1
ACVR2B CD24 RPS6P12 IL17RD RASL11B JADE1 ZFP42 COBL FRAT2 SMARCC1 GLDC IGF2BP3 FGFR2 GRK3 FNBP1L TDRP CCDC141 TJP3 NKAIN1 MYO5C PTPN6 CXADR ONECUT1 PDCL2 PHC1
VASH2 CHST4 CNOT1 ZNF398 ARFGEF3 CBLC NANOG SPRY4 ZIC3 RTL4 DENND1C P2RY1 RPL39L VWDE ABHD12B RCOR2 SEPHS1 TENT5B AK4 CGNL1 ZNF204P RIMS3 GRPR RBM46 TAF4B
ANOS1 CARD11 OR5H5P AC013410.2 NSUN7 DGKK SYT6 PAIP2B AIF1L DCP2 SNRPN ZNF732 ZNF93 DNMT3B CCND2 SCGB3A2 MYCN VRTN UGP2 CBX2 CACNA1B EPB41 GRB7 EPCAM PDZD4
RP5-875O13.7 CYP2C8 RBM47 EPB41L4B TACR3 RAB17 CHD7 ENTREP1 GABRQ HSD17B4 HSP90AB1 TERF1 CAMKV N4BP2 POLR3G PREX2 ZNF462 AFDN ZNF678 GPRIN2 PHLPP1 ARID3B LRATD2 PCDHAC1 PDE7A
ACACA TPTEP1 PSIP1 ARHGAP19 RPS6KA1 ZNF121 RIMS4 RP11-168P6.2 HMGB3 MAP7 RAB11FIP4 CLDN7 HMX2 GDF3 ANAPC1 PROSER1 AASS PLA2G3 JPH1 NBEAL2 LRRN1 NUDT10 GOLGA6A PLEKHH1 ARHGAP4
PRSS45P LLGL2 SMIM24 LARS1 GABRA5 SMARCA5 ANKRD18CP UGT3A1 GRIP1 INPP5F EPHA1 GALNT17 PNLIPRP2 CBS PNMA3 ALMS1 NUP205 SCG3 PRKCB PPM1E TXLNG KLK13 MYO3A SORL1 SPINT1
CARMIL2 MAT1A HSPD1 PPM1H ADGRV1 FZD3 TOX3 RP11-554D14.2 LCK CRMP1 ZNF92 PPM1B CYYR1 TICRR CRYGEP RP11-554D14.4 PRKCI KLHL4 PIF1 MED12L CKMT1A CNMD ZSCAN10 LIG3 MBTD1
LRBA AP000563.2 RAC3 RYR2 KLHL23 YBX2 RP11-83M16.4 TEX15 GLT1D1 XKR7 ADCY2 ETV4 WDHD1 HOMER1 ESRP2 KIF21B PAICS MFSD6L TNFRSF8 RP11-240B13.2 ARHGEF16 DSG2 BUB1B GPR19 SYT9
